Organism: Homo sapiens
Source: Harmonizome dataset GO Biological Process Annotations 2015
Set type: biological process

Genes (73):
- KIF13A (kinesin family member 13A)
- DENND3 (DENN domain containing 3)
- FHIP1B (FHF complex subunit HOOK interacting protein 1B)
- CLN3 (CLN3 lysosomal/endosomal transmembrane protein, battenin)
- M6PR (mannose-6-phosphate receptor, cation dependent)
- GOSR2 (golgi SNAP receptor complex member 2)
- CDX2 (caudal type homeobox 2)
- AP3B1 (adaptor related protein complex 3 subunit beta 1)
- RAB7A (RAB7A, member RAS oncogene family)
- SNX27 (sorting nexin 27)
- CHMP1B (charged multivesicular body protein 1B)
- HGS (hepatocyte growth factor-regulated tyrosine kinase substrate)
- CHMP5 (charged multivesicular body protein 5)
- NPC1 (NPC intracellular cholesterol transporter 1)
- ARSB (arylsulfatase B)
- PCSK9 (proprotein convertase subtilisin/kexin type 9)
- VAMP7 (vesicle associated membrane protein 7)
- CHMP4C (charged multivesicular body protein 4C)
- SNX16 (sorting nexin 16)
- BECN2 (beclin 2)
- SPTBN5 (spectrin beta, non-erythrocytic 5)
- RHOB (ras homolog family member B)
- HMGXB4 (HMG-box containing 4)
- ANKFY1 (ankyrin repeat and FYVE domain containing 1)
- CHMP4A (charged multivesicular body protein 4A)
- SNAPIN (SNAP associated protein)
- MTM1 (myotubularin 1)
- RBSN (rabenosyn, RAB effector)
- LAMP1 (lysosome associated membrane protein 1)
- CHMP6 (charged multivesicular body protein 6)
- VPS13A (vacuolar protein sorting 13 homolog A)
- HOOK1 (hook microtubule tethering protein 1)
- ATG14 (autophagy related 14)
- GCC2 (GRIP and coiled-coil domain containing 2)
- NEDD4 (NEDD4 E3 ubiquitin protein ligase)
- CHMP1A (charged multivesicular body protein 1A)
- CHMP2A (charged multivesicular body protein 2A)
- ZFYVE16 (zinc finger FYVE-type containing 16)
- BECN1 (beclin 1)
- NAGPA (N-acetylglucosamine-1-phosphodiester alpha-N-acetylglucosaminidase)
- VIPAS39 (VPS33B interacting protein, apical-basolateral polarity regulator, spe-39 homolog)
- PIK3R4 (phosphoinositide-3-kinase regulatory subunit 4)
- AP1G1 (adaptor related protein complex 1 subunit gamma 1)
- VPS54 (VPS54 subunit of GARP complex)
- CHMP2B (charged multivesicular body protein 2B)
- HOOK3 (hook microtubule tethering protein 3)
- RILP (Rab interacting lysosomal protein)
- RAB12 (RAB12, member RAS oncogene family)
- TRAPPC8 (trafficking protein particle complex subunit 8)
- MGRN1 (mahogunin ring finger 1)
- VPS28 (VPS28 subunit of ESCRT-I)
- TRAK1 (trafficking kinesin protein 1)
- SCYL2 (SCY1 like pseudokinase 2)
- SORT1 (sortilin 1)
- VPS13D (vacuolar protein sorting 13 homolog D)
- VPS25 (vacuolar protein sorting 25 homolog)
- HGSNAT (heparan-alpha-glucosaminide N-acetyltransferase)
- AKTIP (AKT interacting protein)
- VTI1A (vesicle transport through interaction with t-SNAREs 1A)
- VPS41 (VPS41 subunit of HOPS complex)
- SCARB2 (scavenger receptor class B member 2)
- VPS13C (vacuolar protein sorting 13 homolog C)
- ADRB2 (adrenoceptor beta 2)
- STX8 (syntaxin 8)
- SORL1 (sortilin related receptor 1)
- HOOK2 (hook microtubule tethering protein 2)
- USE1 (unconventional SNARE in the ER 1)
- SNF8 (SNF8 subunit of ESCRT-II)
- VTI1B (vesicle transport through interaction with t-SNAREs 1B)
- CHMP4B (charged multivesicular body protein 4B)
- AP3M1 (adaptor related protein complex 3 subunit mu 1)
- CHMP7 (charged multivesicular body protein 7)
- GPRASP1 (G protein-coupled receptor associated sorting protein 1)

Gene set: vacuolar transport
The directed movement of substances into, out of or within a vacuole. (Gene Ontology, GO_0007034)
Link: http://amigo.geneontology.org/amigo/term/GO:0007034
